# NONHSAG045408

Organism: Homo sapiens
Source: miEAA, NPInter mature

microRNAs (5):
- hsa-miR-410-3p
- hsa-miR-196b-3p
- hsa-miR-369-3p
- hsa-miR-4458
- hsa-miR-4500
